Organism: Homo sapiens
Source: ChEA3 tissue library, liver
Content: genes co-expressed with the factor in samples of this tissue

Co-expressed genes (300):
RP11-497H16.7 GTF2IP7 PZP2P SMAD1 BMS1P2 PARGP1 LRP2BP HAPSTR1 SEPTIN7P6 PKD1L3 RP11-458D21.5 DCP1A SCG3 STEAP4 SEC22B RP11-551L14.4 RP11-1036E20.7 AC093642.5 NBPF1 RP11-848G14.2 CEP164P1 ZP3RP TMEM200C LRTM3 KIAA0040
BMS1P1 EEF1DP3 SLC8A1 ADAM20P1 LDHAL6B RP11-1305N21.3 PPIEL MYLK4 INSL6 RP11-697N18.3 DPPA2P4 SAA2-SAA4 GLUD1P2 NT5C1B LRRC7 GHRL CC2D2B PPP1R2P1 SEPTIN14P19 ANKRD7 RP11-128B16.5 RP11-6B6.3 ZFP92 TIMM23B CLDN34
RP11-206L10.8 RP11-69H7.2 FAM91A1 DYNLRB2 SUGT1P3 LILRA3 CCPG1 AC004381.8 UBXN8 ARMH4 AC023908.1 CFAP99 TSSK1B MRPL35P3 RP11-505K9.4 RP11-885B4.2 CTD-2104P17.1 OR2C3 RP11-381O7.3 TEX12 SPAAR GNRHR API5P2 MED28P7 SCAMP1
SPTLC1P1 ADIPOQ AC007389.1 RP11-295H24.3 RP11-508N22.9 CD99P1 RP11-478C6.2 C2orf92 CCDC196 IDI2 GCSHP3 PIK3R6 C3orf80 AC005779.2 RP11-98L12.2 YTHDF3 RP11-741G21.1 RP11-553K23.2 ZNF718 ST13P5 BP-2171C21.2 RP11-403I13.4 SIGLEC22P DEFB109D GOLGA8M
ESRRAP2 CCDC200 LINC01347 RP11-353N4.5 RP11-73B2.6 RP3-454G6.2 RP11-369J21.13 MRPL35P2 C3orf86P PSMB3P2 RP11-252A24.2 RPL13P6 FDPSP3 RP4-614O4.11 RSU1P2 LMAN1L GPR79P OR5AK2 EAF1 MIPEPP3 CTD-2562G15.2 OAZ3 AC073135.8 CICP6 RP11-157L3.6
BMS1P4 FAM238A RP11-307N16.6 SETMAR CLCP1 MISFA RPS21P4 KIF27 RP11-343C2.7 AP002884.2 CTD-2547E10.6 RP11-467J12.4 RP11-10G12.2 CA5B CCDC179 RP11-266K4.1 HSFY2 PCBP2P1 PFN1P6 CHSY3 FADS2B RP11-382B18.5 HCG22 HNRNPA1P7 BMS1P21
RP11-572F4.1 TRBV27 LRRC77P FAM91A3P RP11-84A14.6 SPINK7 CALML3 GLUD1P6 XX-FW81066F1.2 RP13-33H18.1 CCDC150P1 FAM25A CTC-490E21.12 HNRNPA1P62 RP11-262H14.11 IMPA1P1 OR7E47P ATE1OSP AC007228.8 PGBD4P3 UHRF2P1 CLCA4 ERICH6 CDC50CP RP11-403I13.9
RP11-212P7.1 PFN1P3 RP5-937E21.8 MUC22 ZNF705A REP15 AC092835.2 NFATC3 RP13-210D15.4 CR848007.2 ZNF705EP SLC39A12 LINC00674 RP11-346J10.2 LASP1NB EEF1DP2 XX-CR54.1 CH17-478G19.2 RP11-100G15.12 RP11-15B24.3 RP11-342A23.1 SIGLEC10 CTD-2285G11.1 RP11-50E11.2 TRIM26BP
RP11-248C1.3 AC010642.2 RP11-236F9.2 PPP1R2P2 SLC6A21P SCGB1A1 HMGB3P20 OR5AK1P PTCHD3P1 RP11-605P22.1 SLC30A5 ANTXRLP1 UBE2L2 ULK4P2 SVIL2P H3-7 RP11-343C2.9 PTEN ST3GAL1P1 PSPC1P1 RP11-403F21.4 GJA9 RP11-274B21.13 RP11-475I24.9 OR6M3P
RP11-335G20.7 RP11-727A23.1 R3HDM2 H3P4 PGA5 ADAD2 BMS1P7 PRSS51 SAA1 PPP1R2B OFD1P6Y RP11-407P15.1 ZNF839P1 RSU1P3 AL365273.1 RP11-613H2.1 CSNK2A3 HMGN2P28 ENPP7P1 RP11-25H11.1 ADRB3 LINC02881 ACSM5P1 TPTE2P5 RPSAP41
HNRNPCP2 ANKRD20A17P FXYD6-FXYD2 AC018735.1 SCN3A C5orf67 HMGN2P35 RP11-1280N14.3 CHRNB2 MT1CP IQSEC3 AC092798.2 SEC16B AC010547.9 SPDYE18 FAM184B ENPP7P4 SUGT1P2 CTC-312O10.2 PDZK1P1 CTD-2313N18.7 ZNF19 RP11-1221G12.2 MYOT AC144568.4
MT1X TUBAP4 DEFB109B RPL23AP87 FAM25BP ZNF518A RP11-815J4.6 SLC25A52 HMGN2P38 OR5BK1P AC000095.12 RP11-1277A3.2 ABCB1 C1QTNF9B RPL7P60 COX7BP2 AC007283.4 RP11-903H12.5 RP11-643G16.4 TMED11P PDXDC2P HCG27 BMS1P3 ASB15 RP11-456N14.6

Transcription factor: BACH2 (BACH transcriptional regulator 2)
